Curated Gene Ontology annotations of one organism
Evidence codes: ISS sequence or structural similarity

sialate O-acetylesterase activity (molecular function, GO:0001681)
- HE (Hemagglutinin-esterase): enables, ISS

Organism: Bovine coronavirus (strain OK-0514-3)
